Organism: Homo sapiens
Source: Harmonizome dataset HMDB Metabolites of Enzymes
Set type: metabolite
Association: protein-metabolite associations by manual literature curation
Measurement: association by literature curation

Genes (61):
- ABCA7 (ATP binding cassette subfamily A member 7)
- ACER1 (alkaline ceramidase 1)
- ACER2 (alkaline ceramidase 2)
- ASAH1 (N-acylsphingosine amidohydrolase 1)
- ASAH2 (N-acylsphingosine amidohydrolase 2)
- ASAH2B (N-acylsphingosine amidohydrolase 2B)
- B3GALT5 (beta-1,3-galactosyltransferase 5)
- B3GNT5 (UDP-GlcNAc:betaGal beta-1,3-N-acetylglucosaminyltransferase 5)
- B4GALT6 (beta-1,4-galactosyltransferase 6)
- CD1A (CD1a molecule)
- CD1B (CD1b molecule)
- CD1C (CD1c molecule)
- CD1D (CD1d molecule)
- CD1E (CD1e molecule)
- CERS1 (ceramide synthase 1)
- CERS5 (ceramide synthase 5)
- CERT1 (ceramide transporter 1)
- CPTP (ceramide-1-phosphate transfer protein)
- ENPP7 (ectonucleotide pyrophosphatase/phosphodiesterase 7)
- GALC (galactosylceramidase)
- GBA1 (glucosylceramidase beta 1)
- GBA2 (glucosylceramidase beta 2)
- GBGT1 (globoside alpha-1,3-N-acetylgalactosaminyltransferase 1 (FORS blood group))
- GLB1 (galactosidase beta 1)
- GLTP (glycolipid transfer protein)
- GLTPD2 (glycolipid transfer protein domain containing 2)
- GM2A (ganglioside GM2 activator)
- GPAA1 (glycosylphosphatidylinositol anchor attachment 1)
- KLRB1 (killer cell lectin like receptor B1)
- LBP (lipopolysaccharide binding protein)
- LCT (lactase)
- NPC2 (NPC intracellular cholesterol transporter 2)
- PIGA (phosphatidylinositol glycan anchor biosynthesis class A)
- PIGB (phosphatidylinositol glycan anchor biosynthesis class B)
- PIGC (phosphatidylinositol glycan anchor biosynthesis class C)
- PIGF (phosphatidylinositol glycan anchor biosynthesis class F)
- PIGG (phosphatidylinositol glycan anchor biosynthesis class G (EMM blood group))
- PIGH (phosphatidylinositol glycan anchor biosynthesis class H)
- PIGK (phosphatidylinositol glycan anchor biosynthesis class K)
- PIGL (phosphatidylinositol glycan anchor biosynthesis class L)
- PIGM (phosphatidylinositol glycan anchor biosynthesis class M)
- PIGN (phosphatidylinositol glycan anchor biosynthesis class N)
- PIGO (phosphatidylinositol glycan anchor biosynthesis class O)
- PIGP (phosphatidylinositol glycan anchor biosynthesis class P)
- PIGQ (phosphatidylinositol glycan anchor biosynthesis class Q)
- PIGS (phosphatidylinositol glycan anchor biosynthesis class S)
- PIGT (phosphatidylinositol glycan anchor biosynthesis class T)
- PIGU (phosphatidylinositol glycan anchor biosynthesis class U)
- PIGV (phosphatidylinositol glycan anchor biosynthesis class V)
- PIGW (phosphatidylinositol glycan anchor biosynthesis class W)
- PIGX (phosphatidylinositol glycan anchor biosynthesis class X)
- PIGY (phosphatidylinositol glycan anchor biosynthesis class Y)
- PIGZ (phosphatidylinositol glycan anchor biosynthesis class Z (Gwada blood group))
- PLEKHA8 (pleckstrin homology domain containing A8)
- PLEKHA8P1 (pleckstrin homology domain containing A8 pseudogene 1)
- PRKAA1 (protein kinase AMP-activated catalytic subunit alpha 1)
- SMPD1 (sphingomyelin phosphodiesterase 1)
- SMPD2 (sphingomyelin phosphodiesterase 2)
- SMPD3 (sphingomyelin phosphodiesterase 3)
- SMPD4 (sphingomyelin phosphodiesterase 4)
- UGCG (UDP-glucose ceramide glucosyltransferase)

Gene list: Glucosylceramide (d18:1/25:0)
Link: http://www.hmdb.ca/metabolites/HMDB04979
